# Loss of function of MECP2 in Rett syndrome

Organism: Homo sapiens
Source: Harmonizome dataset Reactome Pathways 2024
Set type: pathway
Association: protein-pathway associations from curated pathways
Measurement: association by literature curation

Genes (13):
BDNF CALM1 CAMK4 GPS2 HDAC1 HDAC3 MECP2 NCOR1 NCOR2 PRKACA SIN3A TBL1X TBL1XR1

Link: https://reactome.org/PathwayBrowser/#/R-HSA-9005891
